Organism: Homo sapiens
Source: DisGeNET, all sources
Class: Finding

Score 0.3 or more (109):
AGTR1, AHR, ALPG, APOE, ARNT, CEACAM1, CD7, CD8A, CD68, CD69, CEACAM5, COL1A1, COL1A2, COL4A6, COL5A1, COL5A2, COL6A1, COL6A3, COL9A2, COL13A1, CSF3, CYP1A1, CYP24A1, DHFR, ECM2,
ECM1, EMP1, FGF7, FN1, IFI6, GLS, HABP2, HSD17B1, IFI35, IFNA10, IGF1, IGF2, IGFBP1, IGFBP3, IGFBP6, IL1B, IL5RA, IL6, IL9, IL11, IL12B, IL16, INHA, CXCL10, ITGB4,
ITGB6, JAK2, CD82, LAMA4, LGALS3, LIF, MAP2, MGAT2, MGP, MMP7, MMP11, MMP12, MMP15, MMP19, MUC4, CEACAM6, NCAM1, PAEP, PGF, PRLR, KLK10, PTGIS, PTHLH, RBP4, SERPINB3,
SERPINB4, SST, TFRC, TGFB1, TGFBI, TGFBR1, TIMP2, TIMP3, TNR, TRAF1, TNFSF13, TNFSF10, CD164, CD84, CD163, CRISP3, FST, IFI44, SPAG5, CD226, DIAPH2-AS1, IL24, MAPRE3, SDF2L1, FLRT3,
FETUB, CHIA, ACKR4, IL20RA, PCDHA3, MMP26, LGALS14, ACE2, CSRNP3

Disease: Early Pregnancy Loss
UMLS: C3830362
